PIAS1 (protein inhibitor of activated STAT 1)
Homo sapiens, ChIP-Atlas target genes

Method: ChIP-seq peaks within 1 kb of the transcription start site, averaged over public experiments; at most 1,000 genes are listed

Genes ranked by mean peak score (1000):
MTRNR2L2 MTRNR2L8 NME1-NME2 NME1 TRIM49D2 TRIM49D1 TRIP4 SPIC UGT2B15 GBA1 SF3A3 RPS7 RGPD2 RGPD1 SLC45A4 HOXC5 UGT2B10 RNASE4 ANG KDM3B KCNJ15 TOP3B COX16 SMG8 CYP3A43
GSTA4 RBBP8NL HSPA6 TMEM100 PAXBP1 FRA10AC1 NANOGP8 H4C8 PEX3 ADAT2 STX16 C17orf75 TDRD7 PRRG2 NOSIP DRG2 HMGN4 NCOA7 CDK12 HSPE1-MOB4 HSPE1 HSPD1 GTF2H2C ZNF391 SSBP2
CHD2 USPL1 HMGB1 DRAP1 C11orf68 GTF2H2 LTA4H SLC13A1 PEMT GTF2H2C_2 SMOC1 DECR1 NDUFS7 SMARCD2 SAR1B FAM107B MTF2 ZNF18 TACO1 USP30 DMAP1 DNPEP ALKBH3 SSBP1 GREB1
NPAS4 UGT2B28 B4GALT7 APOLD1 FANCM IFTAP DCAF10 AMTN ILF2 MBNL1 RBBP5 NDUFC2-KCTD14 NDUFC2 PPP6R3 MAN2C1 C1orf116 UGT2B11 DPY19L4 RAD54L2 PDE4A UQCC6 NUF2 TMEM242 POLR3E NSFL1C
TMEM259 ALOXE3 PRMT5 ADD3 TBC1D19 ALDH3B2 SMARCC2 ZNF223 SLC25A21 NMNAT1 LZIC EHF BMS1 KMT2A GTF3C3 SMG7 WDR36 EIF3F ARHGAP28 ATR INTS12 GSTCD UBB TIPARP CTNNB1
MRPL3 GALNT12 TASOR ZNF165 RHOH SHF LRIF1 TFPT PRPF31 DNAH5 PLEKHM3 SRI HK1 CXCL13 OR1F1 CXCL8 CFAP418 ITGB3BP EFCAB7 AP2S1 STX18 AAR2 CLDN8 UCKL1 ADGRL1
TOR1AIP1 RFC1 SLC24A1 INTS14 WDR11 DCP1A ESR1 ALG10B PSMB7 PIK3AP1 SLC33A1 NEBL SUMO2 DUS1L ZNF221 TEFM CCDC107 BRINP3 PLEKHG2 ATL3 PGM3 MNAT1 TMEM129 TACC3 LUC7L2
FMC1-LUC7L2 EIF2D ANKRD40 IPO4 KLHL36 TLE4 RPS29 TMPRSS11F OTOR CALM1 DPP9 WDR43 BCAR3 SLX9 EIF1AD BANF1 CCDC97 CDIP1 COPS7B DCP1B ZCCHC4 COMMD2 ITFG2 WDR24 BCHE
SNX16 MED23 IQGAP2 KNL1 JPH4 MKRN2 SACK1D KMT2D TSLIG3B PRCC ZNF22 CCN5 NAT1 DHX40 ATF7IP SEC22B AGK MRPL1 ALG10 ZNF302 RNF19A AP3S2 GTF2H4 UBE2F SLC30A10
NFKBIA CCAR2 PXK PNMT ZBTB45 SACM1L ASPH DSTYK RAD52 LRRC36 SLC22A10 POLG RPS20 TLE3 SLC39A3 SSR3 DNAJC2 RAB37 INTS5 PABPC4L FKBP5 CCDC59 PAFAH2 DNASE2B ZNF570
ADSS2 TMEM101 RAB11A PRSS23 RTTN CSRNP3 B4GAT1 ZNF569 CRBN UTP11 MRPL39 RPL26 MRPL24 SMN2 SMN1 AP3S1 SPOP COPS4 PIGL SAXO2 EFL1 TJP3 CHST3 DHX8 PGC
HOXA9 MDM2 REP15 MTARC1 RPL37 RPL27 SPIDR PDE8A METTL26 GALK2 COPS2 POLR2J3 LNPEP UTP3 IKZF3 BIRC5 AARS2 KLHL20 WDR70 IL17F KMT5B RMND1 DCPH1 CEP15 LASP1
ZNF473 VRK3 TCERG1 RPS14 TTC21B GTF3C5 TATDN3 NSL1 FAIM GALNT18 GLYATL1 ZNF225 SCNM1 LYSMD1 ARHGEF12 BRF2 PPP6R1 POR CCDC88A POC1B-GALNT4 EIF3E TRIQK ZNF839 FAM227B DTWD1
CDK5RAP1 HES1 QSER1 MTMR9 ELOVL2 ZNF76 DNAJC11 TMED1 ECT2 ATF6 CEBPG DHX33 ARID1A ZNF227 LRP12 MRPL44 DNAJC25-GNG10 DNAJC25 DEFB132 ZNF341 IFT56 ZNF205 ANKRD28 YJU2 CNKSR3
ACSF3 POLR3B PRPF18 CEBPA SNRPD1 BBS1 ATP5MJ RGPD5 KBTBD6 AURKAIP1 ATAD2 SLC35B1 NUDT9 ZMPSTE24 MTRNR2L9 ACKR4 HOXC4 DHRS13 HEPACAM2 VPS29 RAD9B EIF4A2 CDS1 MRPS31 SLC39A13
CLTC DAAM1 TMEM115 ACP3 NDUFS3 KBTBD4 FOXJ3 MAP3K7CL MRPS23 RGPD6 TMEM222 LIG4 ABHD13 HLTF CPVL TRMT2A RANBP1 PRKACB ERN1 ZBTB40 MRPL40 HIRA PNLIPRP1 DCT ZNF331
EXO5 ENO4 PSMB6 PSMF1 GPR137 CITED2 RBM28 HOXB4 SUB1 AP4E1 CAMKK1 PHF19 RUVBL1 SLC44A1 SLC19A2 WHR1 DXO H4C3 NFE2L2 TIA1 SEC13 VAMP4 PDK4 TPD52L1 STAT3
LSG1 GOT2 UBE3C NSA2 GFM2 CDC16 HOXB13 EXD2 EEF1AKMT4-ECE2 EEF1AKMT4 ALG3 TUBGCP3 GCG CHMP4B KCTD3 WDR74 ANKRD46 MITD1 RCOR3 PAMR1 ZSCAN22 BRWD1 ZGPAT ARFRP1 DNAH2
CPPED1 CHN2 KDM3A POLE4 NCAM2 ZMYM6 GARS1 IGFBP1 RPS16 USP15 PSMD3 EEFSEC RNF216 NOXA1 IL38 TSEN15 MIS18BP1 ADPRHL1 TXNIP MED4 PDE4D NUDT3 WTAP SOD2 CSTPP1
STOML1 SELENOH KRR1 SAMD4B CBX4 RRP15 RPL29 ABCA12 EPS15 HSPA12A CTXN3 RTEL1 TBPL1 ZCCHC7 RDH12 TRAM1 SLC35A3 SMAD4 FZD1 SEMA6A ANO6 CEP120 SNRPD3 GUCD1 TFF1
TMEM69 ZDHHC5 VPS25 NFIB GFM1 FEM1B GTPBP3 PIGW MYO19 TIMM9 KIAA0586 SNX33 SOCS2 DGLUCY CYTH1 CPN2 SNAP47 JMJD4 MRFAP1L1 RNF43 SMG5 C2CD5 LSM6 YTHDF2 NUP54
ZNF518A HUS1 AKR1B1 ZNF547 TRAPPC2B ADARB1 EPRS1 RPS26 RFX7 CCNC PTPRM TIMM22 HOXC6 CSTF1 AURKA ADSS1 ZNF226 RPF1 MRPS14 AK2 TSN UBFD1 EARS2 ATAD5 ZNF398
RBM17 DBI C2orf76 MLEC PLA2G4B KCTD9 CDCA2 ATF3 MRPS18C HELQ PHF7 TMEM43 STX6 SUPT7L SLC4A1AP COG2 ZZEF1 CYB5D2 TSFM KANSL3 ZSCAN9 ABT1 SELPLG LRP10 HEMK1
VTA1 SF3B6 NMBR FAM228B SPRED2 ATG101 ERP27 WASHC4 NOP16 NDST4 HIGD2A ZNF461 HEMK2 C19orf53 UBE2S RPL5 NREP SFXN5 MTR HEXIM1 EPN1 DUSP6 MTERF1 CEP72 S100P
MNT IGSF9 TXNDC9 EIF5B ANAPC5 IP6K3 MAPKAPK5 NOTCH2NLC RUFY1 YWHAQ SEMA3E MKRN3 UGT2B7 RNF130 ATP5MC2 WBP4 KAT6A ELF1 PARP2 CDKAL1 PPP1R37 NOTCH2NLA PPP2R5B TSPAN10 NPLOC4
SURF6 RIMS1 TSEN54 CASKIN2 ZFAND5 NLE1 CHCHD3 THUMPD1 DDX1 ZNF668 EZH2 ARHGEF1 NDUFAF1 HDAC2 CLSTN2 KDM1A KBTBD7 ATXN7L2 MICAL2 CTNNA2 TCTN3 NOL12 NCBP3 SRF KRT4
TTC4 PODXL2 MRPS16 MTBP MRPL13 GEMIN7 TSC1 SLC29A2 GFI1B XPNPEP3 ST13 TTI2 MRPL48 TAS1R1 NOL9 PPIP5K2 GIN1 ADPRS SMIM8 LMX1B H2BC4 CENPF ZNF562 DDX41 UNK
WNT16 ISY1-RAB43 ISY1 ARK2N DDX18 PKP1 RSAD1 RNF115 POLR3C UBC NWD1 CREBL2 PCID2 CUL4A GSN ZNF554 ANKRD54 MPHOSPH10 MCEE MCAT BEND3 BANP ATXN2L PMAIP1 HOXD8
CBFA2T2 NFATC4 NFAT5 NOTCH2NLB SUN2 INO80C NEDD4 ZNF646 TEX36 SI ZNHIT6 METTL9 VPS52 TRIB1 RPS18 IFT43 C9orf152 ZNF268 OTUB2 HNRNPH1 ZMIZ1 XTBD1 RERE ANP32E CRLS1
DDX46 TRIM23 TRAPPC13 SHLD3 PPP5D1P CALM3 TMPO TRDMT1 PHF12 GGACT SUGCT MPLKIP INO80B RDX FGL2 NDUFAF5 ESF1 PSMD9 HPD MDGA1 BCL9 CHRNA2 LMCD1 DHX16 CCDC90B
WDPCP TRIM48 RFESD MDH1 PSMD6 HMGB2 HASPIN MFAP4 THAP4 PHACTR4 CGGBP1 C3orf38 SEC14L1 DIPK1A TXLNA SRCIN1 KLRC4-KLRK1 KLRC4 DAB1 APOD BLMH SPRTN EXOC8 FAF1 ZNF770
THAP10 LRRC49 GOLPH3 PTEN KLLN PPP1R12C KDSR E2F6 CLEC2A IFT38 CCT8 TVP23B LSM5 SLC7A11 PDE4B UBR2 GMFB BAZ2A NOC3L C1orf226 SDHAF3 LIMA1 KIF3B DPP8 ZNF420
ZNF155 FBXO31 VPS72 GORASP2 HSP90AB1 CAPS2 ZCWPW1 MEPCE WIZ MAML3 BOD1 LEMD3 JMJD1C CASC3 OMA1 ZNF609 FMC1 PHF20 MTRF1 LAMP1 CCDC77 SNRPB2 MKX RBSN ARG1
IGIP KCTD5 ADPGK TF ZNF256 SART1 ZNF212 NUDT13 PER1 KIF15 KIAA1143 CDKN1A GRHL2 ZNF783 RFC3 MTUS1 STAT1 TBC1D13 TXNRD2 MAZ SLC7A8 CTNNBL1 ZNF576 IRGQ CBLL1
MRPS11 MRPL46 TRAF3IP2 TNRC18 ZCCHC8 EGFR BRPF1 PHIP FRG1 LRRC59 TTC33 PABPC4 EIF1B RAPGEF1 AGR2 TOMM22 NR1H2 DNAJB12 WDR46 PFDN6 DCAF1 DNAJB3P RAD51AP1 FERRY3 BNIP1
UROD U2SURP HECTD3 DCST2 DCST1 PSMB2 CDIPT SASH1 ARL8B ARMC1 NUDCD1 SLC35A4 APBB3 TMEM68 TGS1 ZNF283 DNAJC19 ZNF350 R3HCC1 ZNF425 TMEM41A MRPL12 COX7A2 INKA2 DDX20
CALM2 POLR3F DZANK1 PIK3CA ZUP1 AMN1 SMYD3 UBOX5 FASTKD5 CWC25 FBXO22 PUM3 NOTCH2 ZNF747 OVOL2 CMTR2 AEBP2 PEAK1 HMG20A TRMT61A ELL2 SLC27A4 RPS3A DST BEND6
OTUD7B TEX19 POFUT3 COG3 ANO8 RALYL FAM133B PUM2 LOC101928764 RC3H2 ARHGAP32 RANBP2 H4C15 H4C14 MLLT1 COA8 BAG5 ELOVL5 PPM1H TTLL1 NFIX MTOR GAS2L1 MAF1 API5
BBC3 SETMAR NR2F1 C4orf51 WDR45B COLEC12 PON1 BOLA1 XKR9 TAS2R13 LACTB2 ATL2 ZNF383 KDM5B NUP210L GFER SH3GL1 COBLL1 QRICH1 ZFYVE1 OGFRL1 PARG KAT7 RPTOR PHAX
MEF2A MACROD1 ANKUB1 SFSWAP STX19 SLC39A11 OPA1 TCF3 ARL1 KIAA0319 SLC31A1 FKBP15 RWDD1 NOL8 CENPP TPD52 TAMM41 TMEM91 SEM1 NDUFA12 CCDC117 TDP1 MICOS13 HSD11B1L ULK2
